cysteine-type peptidase activity
Escherichia coli K-12, Gene Ontology annotations

Catalysis of the hydrolysis of peptide bonds in a polypeptide chain by a mechanism in which the sulfhydryl group of a cysteine residue at the active center acts as a nucleophile.

Identifier: GO:0008234
Parent terms: is a peptidase activity
Child terms with annotated genes: deSUMOylase activity (1); gamma-glutamyl-peptidase activity (1); cysteine-type exopeptidase activity (1)
Aspect: molecular function
Evidence codes: IEA electronic annotation; IMP mutant phenotype

Genes annotated directly (1):
- elaD (protease ElaD): enables, IMP PMID:17440617; IEA

Further genes annotated to more specific terms (2):
- ggt (glutathione hydrolase proenzyme)
- ldtD (L,D-transpeptidase LdtD)
